Relations of Homo sapiens GLTPD2 in curated interaction databases, through Pathway Commons

GLTPD2 interacts with PRDX4 (BioGRID) [PMID 21988832].